GO0042993 positive regulation of transcription factor import into nucleus
Homo sapiens, miEAA, miRWalk GO mature

microRNAs (32):
hsa-let-7b-5p, hsa-miR-1-3p, hsa-miR-138-5p, hsa-miR-149-5p, hsa-miR-155-5p, hsa-miR-16-5p, hsa-miR-17-5p, hsa-miR-186-5p, hsa-miR-18a-5p, hsa-miR-193b-3p, hsa-miR-196a-5p, hsa-miR-200a-3p, hsa-miR-200c-3p, hsa-miR-20a-5p, hsa-miR-221-3p, hsa-miR-222-3p, hsa-miR-23a-3p, hsa-miR-23b-3p, hsa-miR-25-3p, hsa-miR-26b-5p, hsa-miR-30c-5p, hsa-miR-31-5p, hsa-miR-324-5p, hsa-miR-331-3p, hsa-miR-335-5p,
hsa-miR-378a-3p, hsa-miR-484, hsa-miR-615-3p, hsa-miR-7-5p, hsa-miR-9-5p, hsa-miR-92a-3p, hsa-miR-92b-3p
